Curated Gene Ontology annotations of one organism
Evidence codes: ISS sequence or structural similarity

L-lactate dehydrogenase (NAD+) activity (molecular function, GO:0004459)
- ldha (L-lactate dehydrogenase A chain): enables, ISS

pronephric nephron development (biological process, GO:0039019)
- sec61a (Protein transport protein Sec61 subunit alpha): involved in, ISS

protein targeting to ER (biological process, GO:0045047)
- sec61a: involved in, ISS

endoplasmic reticulum membrane (cellular component, GO:0005789)
- sec61a: located in, ISS

Organism: Notothenia angustata
